Organism: Homo sapiens
Source: Harmonizome dataset GO Biological Process Annotations 2023
Set type: biological process
Association: gene-biological process associations from curated gene annotations
Measurement: association by literature curation

Genes (7):
- B4GALT3 (beta-1,4-galactosyltransferase 3)
- UGT8 (UDP glycosyltransferase 8)
- B3GALT1 (beta-1,3-galactosyltransferase 1)
- B3GALT2 (beta-1,3-galactosyltransferase 2)
- FA2H (fatty acid 2-hydroxylase)
- GAL3ST1 (galactose-3-O-sulfotransferase 1)
- UGCG (UDP-glucose ceramide glucosyltransferase)

Gene set: glycosylceramide biosynthetic process
The chemical reactions and pathways resulting in the formation of glycosylceramides, any compound formed by the replacement of the glycosidic hydroxyl group of a cyclic form of a monosaccharide (or derivative) by a ceramide group. (Gene Ontology, GO_0046476)
Link: http://amigo.geneontology.org/amigo/term/GO_0046476
